Organism: Xenopus laevis
Source: Gene Ontology annotations
Aspect: biological process
Evidence codes: IEA electronic annotation

Genes annotated directly (1):
- ttc1.S (tetratricopeptide repeat domain 1 S homeolog): acts upstream of or within, IEA

GO term: positive regulation of inflammatory response
Any process that activates or increases the frequency, rate or extent of the inflammatory response.
Identifier: GO:0050729
Synonyms: up regulation of inflammatory response; up-regulation of inflammatory response; upregulation of inflammatory response
Parent terms: is a positive regulation of defense response; is a positive regulation of response to external stimulus; is a regulation of inflammatory response
Regulates: positively regulates inflammatory response
